Organism: Homo sapiens
Source: Rat Genome Database Pathway Ontology annotations
Evidence codes: ISO sequence orthology; TAS traceable author statement

Genes annotated directly (6):
- CASP10 (caspase 10): TAS PMID:17082813
- CASP3 (caspase 3): TAS PMID:17082813
- CASP7 (caspase 7): TAS PMID:17082813
- CASP8 (caspase 8): TAS PMID:17082813
- FAS (Fas cell surface death receptor): ISO PMID:17195944
- FASLG (Fas ligand): ISO PMID:16154149

Further genes annotated to more specific terms (85):
MAP3K7 TNFRSF1B SQSTM1 MAP2K4 MAPK3 MAPK1 RFC1 TAB3 PIK3CD BID NRK PRKCI MAP4K2 RFFL TNFRSF10A PIK3R1 ITCH RIPK1 TRAF1 CAV1 MAP3K3 PRKCZ MAP4K5 TNFRSF10B TRAF2
NSMAF RNF11 PIK3CA MAP3K1 FAIM2 FADD MAPK10 PDPK1 CLTC TNFSF10 ADAM17 TXN PIK3R2 CHUK MAPK14 RACK1 CFLAR SRC BIRC3 MAPK11 MAP2K6 RNF31 SMPD1 TNFAIP3 MADD
MAPK9 TNIK TRAF5 IKBKG PIK3R3 MAP4K3 CYLD TNF BIRC2 TNFRSF1A BAG4 TAX1BP1 BTK PIK3CB SYK RBCK1 MAP2K7 DAP3 MAP3K5 TRADD MAPK8 AKT1 TNFRSF10C MAP4K4 NFKB1
TNFRSF10D SMPD2 TAB2 IKBKB STAT1 SHARPIN TAB1 RELA EZR MAP2K3

Pathway: extrinsic apoptotic pathway
The apoptotic pathway involving the death receptors-mediated route of caspase activation. Members of the tumor necrosis superfamily such as the better known Tnf-alpha (Tnf), Fas ligand or Trail elicit apoptosis via receptor-associated adapters.
Identifier: PW:0000106
Parent terms: is a apoptotic cell death pathway
Child terms with annotated genes: tumor necrosis factor mediated signaling pathway (54); FasL mediated signaling pathway (39); Trail mediated signaling pathway (31)
